Phenotype: normal septum disassembly
Species: Schizosaccharomyces pombe
Database: PomBase single-locus phenotype annotations
Description: A cellular process phenotype observed in the vegetative growth phase of the life cycle in which primary cell septum disassembly is normal (i.e. indistinguishable from wild type).
Identifier: FYPO:0004267
Synonyms: normal septum disassembly during vegetative growth
Parent terms: is a normal cellular process during vegetative growth

Genes whose perturbation gives this phenotype (1):
- agn1 (cell wall glucan endo-1,3-alpha-glucosidase Agn1): agn1delta (deletion, microscopy) PMID:15689498; agn1delta (deletion, microscopy) PMID:15194814
